Lung-dendritic cell
Homo sapiens, Harmonizome dataset Tabula Sapiens Gene-Cell Associations

dendritic cell from lung associated with CL_0000451 (Tabula Sapiens)

Set type: cell type
Association: gene-cell type associations by differential expression of gene across cell types
Measurement: gene expression by RNA-seq

Genes (100):
S100B, FCER1A, CD1B, CD1E, CD80, CD1C, CD207, HLA-DQA2, CLEC10A, CLEC4F, HLA-DPA1, CHRNA6, PKIB, CLEC9A, PLEK2, CCL17, CLEC5A, IDO1, HLA-DQB2, FCGR2B, GOLGA8Q, XCR1, HLA-DRA, HMSD, MOB3B,
IL4I1, TVP23A, ENTPD1, GNA15, PPM1N, CCL22, PRSS56, CD86, CPVL, PLD4, TIFAB, CD74, HLA-DMB, TIPE3, CIITA, CARD9, SNX8, METRNL, HLA-DMA, BATF3, ADAM8, CST7, FCGBP, MB21D2, CXCL16,
CD300A, RGS10, OGFRL1, TNFSF18, SGK1, P2RY6, IL1RAP, UTF1, ZMYND15, MMP12, IGSF6, CHRNE, AREG, ATP8B4, ALOX5AP, LTC4S, GNAO1, PALD1, ADRB3, TNFSF4, YWHAH, PIK3R6, DAPP1, RAB7B, HLA-DOA,
KCNK13, CD83, OPN3, GPR183, POMC, NAALADL1, PPM1J, FGL2, MS4A6A, KCNE5, CMTM6, FMNL1, WDFY4, PLEKHO1, TIPE2, SEMA7A, COL9A2, TM6SF1, HLA-DOB, SPI1, PHACTR1, HPGDS, TRPC6, VASH1, TNFSF12
